Organism: Schizosaccharomyces pombe
Source: PomBase single-locus phenotype annotations

Genes whose perturbation gives this phenotype (6):
- lig4 (DNA repair ligase Lig4): lig4delta (deletion, Other) PMID:11029034
- mus81 (Holliday junction resolvase subunit Mus81): mus81delta (deletion, gel electrophoresis) PMID:17307401
- ctp1 (CtIP family endonuclease): ctp1delta (deletion, gel electrophoresis) PMID:25580577; ctp1-R32A,K41A (amino_acid_mutation, Not assayed or wild type, gel electrophoresis) PMID:25580577; ctp1-H274A (amino_acid_mutation, Not assayed or wild type, gel electrophoresis) PMID:25580577
- pku70 (Ku domain protein Pku70): pku70delta (deletion, Other) PMID:11029034
- mus7 (DNA repair protein Mus7/Mms22): mus7delta (deletion, gel electrophoresis) PMID:17307401
- mre11 (Mre11 nuclease): mre11delta (deletion, Other) PMID:10373582

Phenotype: decreased double-strand break repair during vegetative growth
A cellular process phenotype observed in the vegetative growth phase of the life cycle in which double-strand break repair occurs to a lower extent than normal.
Identifier: FYPO:0003660
Synonyms: reduced double-strand break repair during vegetative growth
Parent terms: is a abnormal double-strand break repair during vegetative growth
